Organism: Homo sapiens
Source: Enrichr library Rummagene transcription factors
Set type: gene sets mined from supplementary tables of open-access papers
Resource: https://rummagene.com/

Genes (40):
MMP24, DLL4, ORC4, UACA, TGFBR1, PIK3C2G, DCAF10, SLC5A3, PTCD1, KCTD1, DNASE2, MLLT6, CNIH2, RABL2B, GABPA, RABL2A, KCNS1, PTPN6, ANKS6, ZNF644, ASB7, ICAM1, PNLDC1, BEX2, ASAP2,
CHTOP, SLIRP, EFNA1, SSBP3, PSMC3IP, CIAPIN1, GRWD1, ZNF469, MAGIX, TFAP2B, CNOT1, SUSD6, BEX1, ZNF551, APPBP2

Gene set: PMC10290283-biol-2022-0622-sm3.pdf-224-SOX21 SOX21
Study: PMC10290283
